Organism: Mus musculus
Source: Mouse Genome Informatics, Mammalian Phenotype annotations of single-gene genotypes

Genes whose perturbation gives this phenotype (12):
- B4gat1 (beta-1,4-glucuronyltransferase 1): B4gat1<m1Ddg>/B4gat1<m1Ddg> PMID:23217742; B4gat1<m1Ddg>/B4gat1<tm1(KOMP)Vlcg> PMID:23217742
- Chn1 (chimerin 1): Chn1<mfy>/Chn1<mfy> PMID:17719550; Chn1<tm1.1Ito>/Chn1<tm1.1Ito> PMID:17719550
- Crppa (CDP-L-ribitol pyrophosphorylase A): Crppa<m1Ddg>/Crppa<m1Ddg> PMID:23217742
- Dcc (DCC netrin 1 receptor): Dcc<tm1Wbg>/Dcc<tm1Wbg> PMID:9126737
- Epha4 (Eph receptor A4): Epha4<tm1Byd>/Epha4<tm1Byd> PMID:9789074; Epha4<tm2Kln>/Epha4<tm2Kln> PMID:16102535; Epha4<tm1Kldr>/Epha4<tm1Kldr> PMID:16102535; 1 more
- Npr2 (natriuretic peptide receptor 2): Npr2<cn>/Npr2<cn> PMID:19805384
- Nrp2 (neuropilin 2): Nrp2<Gt(GST039)Byg>/Nrp2<Gt(GST039)Byg> PMID:10707971
- Ntn1 (netrin 1): Ntn1<Gt(ST629)Byg>/Ntn1<Gt(ST629)Byg> PMID:12451134
- Runx3 (runt related transcription factor 3): Runx3<tm1Yg>/Runx3<tm1Yg> PMID:12093746
- Tenm4 (teneurin transmembrane protein 4): Tenm4<Tg(Col2a1-Hspg2)2Yoya>/Tenm4<Tg(Col2a1-Hspg2)2Yoya> PMID:22915103
- Uchl1 (ubiquitin carboxy-terminal hydrolase L1): Uchl1<gad>/Uchl1<gad> PMID:3340629
- Unc5c (unc-5 netrin receptor C): Unc5c<rcmTg(Ucp)1.23Kz>/Unc5c<rcmTg(Ucp)1.23Kz> PMID:12451134

Phenotype: abnormal spinal cord dorsal column morphology
any structural anomaly of the wedge-shaped fiber bundle of white matter in the dorsomedial side of the spinal cord that is made up of the fasciculus gracilis and fasciculus cuneatus; it is part of the ascending posterior column-medial lemniscus pathway that is important for well-localized fine touch and conscious proprioception
Identifier: MP:0009677
Synonyms: abnormal dorsal funiculus morphology; abnormal posterior funiculus morphology; abnormal spinal cord posterior column morphology
Parent terms: is a abnormal spinal cord white matter morphology
